membrane attack complex
Homo sapiens, Harmonizome dataset COMPARTMENTS Text-mining Protein Localization Evidence Scores

A protein complex produced by sequentially activated components of the complement cascade inserted into a target cell membrane and forming a pore leading to cell lysis via ion and water flow. (Gene Ontology, GO_0005579)

Set type: cellular component
Association: protein-cellular component associations from automated text-mining of biomedical literature
Measurement: association by text-mining

Genes (143):
CD59, C5AR1, CD55, PIGA, CFP, CD46, CR1, CDSN, PRF1, C9, SEBOX, C3, C6, CFH, C5, C8B, C7, C4A, C2, C1R, CFHR2, CFB, C1S, CFHR1, SERPINC1,
CLU, CFI, ITGAM, RAPGEF1, C8A, PPBP, CRP, CXCL8, MPO, IL6, SERPING1, C3AR1, FCN2, MBL2, LYVE1, ALB, ICAM1, CD79A, TNF, SELE, RGCC, CDC42SE1, FLVCR2, SELP, FCN3,
CREG1, LTF, MASP2, C1QB, CFHR5, ELANE, CFHR3, C5AR2, TPT1, LRP2, F2, VWF, CR2, LDLR, IL1B, FCN1, PROCR, SHE, MASP1, IL1A, SELL, PRELP, THBD, SLC1A4, CD4,
COLEC11, CD2, CCL2, LAMA2, F3, C8G, HLA-B, CXCL12, TFPI, PDE7B, RNF34, GATC, MPEG1, VCAM1, TCTA, RNASE2, SERPIND1, DIABLO, SDC1, ENDOU, HSPA9, APOE, ICAM2, ACKR5, PLAT,
MBTPS1, EDA, DCLK3, TANC1, FBXO3, SEC23B, PLG, IL10, SERPINF2, HRG, NUDT10, SERPINB7, C1QC, CSMD1, FMOD, STX2, LBP, IGHV3-30, NTSR1, DNASE1L1, QRSL1, CD5, DEFB103A, NPY1R, GAA,
SERPINE1, PGAP3, ITGAL, HPX, S100B, KCP, MPG, COMP, ADAMTS13, ST8SIA2, BCKDHA, FSTL1, PSMA7, LYZ, DEFB103B, SPON1, MGAM, CFD
